Phenotype: efferent neuron
Species: Danio rerio
Database: ZFIN single-gene phenotypes, by affected structure or process
Description: A neuron which sends impulses peripherally to activate muscles or secretory cells.
Identifier: ZFA:0009239
Synonyms: output neuron
Parent terms: is a neuron neural crest derived; is a neuron
Child terms with annotated genes: motor neuron (258); Purkinje cell (16); eurydendroid cell (2)
Aspect: zebrafish anatomy

Genes whose perturbation gives this phenotype (1):
- dcc (DCC netrin 1 receptor): (dendrite mislocalised) rw0Tg + MO3-dcc ZDB-PUB-061229-17; (dendrite decreased amount) rw0Tg + MO3-dcc ZDB-PUB-061229-17; (dendrite mislocalised) rw0Tg + MO2-dcc ZDB-PUB-061229-17; 1 more

Further genes annotated to more specific terms (272):
aars1, ache, aclya, aff3, agrn, als2b, amfra, ap4s1, appb, arl6ip1, asah1b, ascc1, atcaya, atg4da, atl1, atxn7, auts2a, bdnf, boc, borcs8, cacna1ab, capn1a, ccdc80l1, ccndx, cdh2,
cdk10, cdkl5, celsr3, chata, chchd10, chd7, chodl, chp1, chst11, clns1a, clp1, cntn2, col15a1a, col15a1b, col19a1, col6a2, col6a4a, col6a4b, cox5aa, cox5ab, dab1a, dctn1a, dctn1b, disc1, disp1,
dla, dnm1a, dpysl2b, dre-mir-22a, dre-mir-26b, dusp26, dync1h1, elavl4, elf3, elp3, emilin1a, epas1b, epb41l3a, erbb3b, erbb4a, etfdh, etv5b, exosc3, exosc8, exosc9, fabp4a, fars2, fbxo5, fignl1, fmr1,
foxc1a, foxh1, fus, fut8a, gan, gars1, gata3, gdf6a, gemin2, gfpt1, gjd2b, gle1, gli1, gli2a, gli2b, glra2, glra4a, glrx2, gmds, gmppb, grk3, grna, grnb, hars, hdac1,
hecw2a, hif1ab, hmgn1b, hnrnpr, hsd17b4, ift54, igf1ra, igf1rb, inab, insm1a, isl1a, isl2a, kars1, katna1, kif11, kif15, kif1b, l1camb, lamc3, las1l, lepa, lepr, loxa, lpin1a, lrsam1,
magoh, mecp2, med13b, met, mfn2, mgat1b, mib1, mir124-1, mir206-2, mnx2b, musk, myf6, ncaldb, ncam1b, nckap1, neflb, neo1a, nexmifa, nhsl1b, nipa1, nkx2.2a, nkx6-1, nkx6-2, nop56, nos1,
notch1a, noto, notum2, npc1, nptx2a, nrp1a, nrxn2a, nsd2, ntn1a, nup50, olig2, optn, pcdh18b, pgap3, pgk1, phox2bb, pitpnaa, pld1a, plod3, pls3, plxna3, plxnb1b, pmm2, pnpla6, pnx,
polr3b, ppp1r12a, prdm14, prdm1a, prickle1b, prmt8b, psenen, rab11bb, racgap1, rapgef1a, rapsn, rbm7, rbm8a, reep1, reln, rest, rgs4, rnf121, rnf213a, sacs, scgn, scn1bb, scn8aa, sdc4, sema3e,
sema4c, sema5a, sema6ca, serpine1, sfpq, sil1, slc1a2b, slc25a46, slc33a1, slc6a7, smad3a, smn1, smo, snap25a, snap29, snrnp70, snx14, snx27a, snx27b, sox10, sox2, spast, spg11, sptan1, sptlc3,
sqstm1, st8sia3, stim1a, stk11, stub1, supt5h, surf1, syn2b, syt2b, syt7b, tal1, tardbpb, tbc1d23, tbk1, tbx20, tbx6, tenm4, tfg, thsd7aa, tmem41b, tncb, tot, tpcn2, tppp2, trip4,
tuba8l2, uba1, ubap1, usp48, usp8, vangl2, vapb, vcp, vldlr, vps41, vwa1, washc5, wfs1a, wfs1b, wnt1, wnt11, zc4h2, zdhhc17, zfyve26, zfyve27, zgc:100846, znf488
